# renal glomerulus hypertrophy

Organism: Mus musculus
Source: Mouse Genome Informatics, Mammalian Phenotype annotations of single-gene genotypes

increase in the bulk size of the capillary loops of the kidney that normally function as a filtration unit, due to cell enlargement

Genes whose perturbation gives this phenotype (22):
- Bag6 (BCL2-associated athanogene 6): Bag6<tm1Pmc>/Bag6<tm1Pmc> PMID:16287848
- Bcl2 (B cell leukemia/lymphoma 2): Bcl2<tm1Dlo>/Bcl2<tm1Dlo> PMID:8623928
- Cd2ap (CD2-associated protein): Cd2ap<tm1Shaw>/Cd2ap<tm1Shaw> PMID:10514378
- Cebpb (CCAAT/enhancer binding protein beta): Cebpb<tm1Vpo>/Cebpb<tm1Vpo> PMID:7744000
- Crim1 (cysteine rich transmembrane BMP regulator 1): Crim1<Gt(KST264)Byg>/Crim1<Gt(KST264)Byg> PMID:17460146
- E2f2 (E2F transcription factor 2): E2f2<tm1Zubi>/E2f2<tm1Zubi> PMID:11754817
- Esr1 (estrogen receptor 1 (alpha)): Esr1<tm1Ksk>/Esr1<tm1Ksk> PMID:17495854
- Fas (Fas cell surface death receptor): Fas<lpr>/Fas<lpr> PMID:17073941
- Gdnf (glial cell line derived neurotrophic factor): Gdnf<tm1Lmgd>/Gdnf<+> PMID:12574104
- Gne (glucosamine (UDP-N-acetyl)-2-epimerase/N-acetylmannosamine kinase): Gne<tm1.1Masn>/Gne<tm1.1Masn> PMID:22253810
- Golm1 (golgi membrane protein 1): Golm1<Gt(KST273)Byg>/Golm1<Gt(KST273)Byg> PMID:18830387
- Lep (leptin): Lep<ob>/Lep<ob> PMID:20634301
- Lepr (leptin receptor): Lepr<db>/Lepr<db> PMID:36863097
- Lyn (Lyn proto-oncogene, Src family tyrosine kinase): Lyn<tm1Sor>/Lyn<tm1Sor> PMID:19150426; Lyn<weeb>/Lyn<weeb> PMID:19150426
- Mpv17 (MpV17 mitochondrial inner membrane protein): Mpv17/Mpv17 PMID:10233845
- Nos3 (nitric oxide synthase 3, endothelial cell): Nos3<tm1Unc>/Nos3<tm1Unc> PMID:19036847
- Nphs2 (nephrosis 2, podocin): Nphs2<tm1Antc>/Nphs2<tm1Antc> PMID:14701729
- Pgap3 (post-GPI attachment to proteins 3): Pgap3<tm1.1Ymra>/Pgap3<tm1.1Ymra> PMID:23864655
- Ptgs2 (prostaglandin-endoperoxide synthase 2): Ptgs2<tm1Unc>/Ptgs2<tm1Unc> PMID:8521477; Ptgs2<tm1Unc>/Ptgs2<tm1Unc> PMID:12428686; Ptgs2<tm1Jed>/Ptgs2<tm1Jed> PMID:11115063; 2 more
- Ren1 (renin 1 structural): Ren1<tm3Gom>/Ren1<tm3Gom> PMID:14563659
- urehr1: urehr1/urehr1 PMID:17264314
- Vegfa (vascular endothelial growth factor A): Vegfa<tm1Pec>/Vegfa<tm1Pec> PMID:12039984

Identifier: MP:0011294
Synonyms: hypertrophic glomerular capillaries; hypertrophic renal glomeruli; renal glomerular hypertrophy
Parent terms: is a abnormal renal glomerulus morphology
